Organism: Danio rerio
Source: Gene Ontology annotations
Aspect: molecular function
Evidence codes: IBA biological aspect of ancestor

Genes annotated directly (1):
- gpbar1: enables, IBA

GO term: G protein-coupled bile acid receptor activity
Combining with an extracellular bile acid and transmitting the signal across the membrane by activating an associated G-protein; promotes the exchange of GDP for GTP on the alpha subunit of a heterotrimeric G-protein complex.
Identifier: GO:0038182
Synonyms: G-protein coupled bile acid receptor activity
Parent terms: is a G protein-coupled receptor activity
